# ascending aorta morphogenesis

Organism: Macaca mulatta
Source: Gene Ontology annotations
Aspect: biological process
Evidence codes: IEA electronic annotation

The process in which the anatomical structures of the ascending aorta are generated and organized. The ascending aorta is the portion of the aorta in a two-pass circulatory system that lies between the heart and the arch of aorta. In a two-pass circulatory system blood passes twice through the heart to supply the body once.

Genes annotated directly: involved in, IEA (4):
- TGFB2 (transforming growth factor beta 2)
- HEY2 (hes related family bHLH transcription factor with YRPW motif 2)
- SOX4 (SRY-box transcription factor 4)
- HES1 (hes family bHLH transcription factor 1)

Identifier: GO:0035910
Parent terms: is a anatomical structure morphogenesis; part of ascending aorta development; part of aorta morphogenesis
